Organism: Homo sapiens
Source: Harmonizome dataset DisGeNET Gene-Disease Associations
Set type: disease
Association: gene-disease associations curated from genetic association studies
Measurement: genetic association by data aggregation from genome-wide association and other genetic association studies

Genes (163):
AFP AHSA1 AIMP2 ALK ANO1 AR ARID1A BCL2 BCL2L11 BECN1 BRAF BRCA1 BRCA2 BRD4 BRF2 CAP1 CAV1 CCND1 CCNE1 CD24 CD274 CD44 CDH13 CDK1 CDKN2A
CDX2 CHEK2 CISH CKAP4 CPNE3 CRK CTNNB1 CTSD DCTN6 DIRAS3 DSN1 EFTUD2 EGF EGFR EIF3A EPHX1 ERAL1 ERBB2 ERBB3 ERBB4 EREG ERRFI1 ESR1 EZR FASN
FGF3 FGFR1 FGFR2 FHIT FOXP3 GAB2 GALNS GAST GRAP2 GRB7 HACD1 HGF HMGA1 HRAS HSP90AA1 IFI27 IGF1R INTS2 KDR KIT KLK3 KRAS KRT20 LIAT1 LNPEP
LOC105371045 MAP2K7 MAPK1 MAPK14 MAPK3 MCL1 MDM2 ME3 MET MGMT MIB1 MKI67 MME MMP7 MT-CO2 MTOR MUC5B MYC MYCN NCOA3 NEU1 NEURL1 NME1 NR1D1 NRAS
NRG1 NTRK1 OR2AG1 PABPC1 PAGR1 PDGFRA PDPK1 PDXP PGR PIK3CA PIK3CB PIK3CD PIK3CG PLIN2 POLDIP2 PPARGC1B PSMD9 PTEN PTGS2 PTPRC PXN RAB1A RAD51 RAF1 RARA
RARB RNF19A ROS1 RPE65 RPS6KB1 RRAS SERPINB6 SHC1 SIX6 SLC25A16 SMN1 SMN2 SORBS1 SRM STARD10 STARD3 TACC3 TALDO1 TBX2 TFAP2A TFF3 THRA TICAM2 TIMM8A TIMP1
TMED7 TMED7-TICAM2 TOP2A TP53 TP63 TRIO TYMS UVRAG VEGFA YY1 ZHX2 ZNF217 ZNRD2

Gene set: Her2 Gene Amplification
Link: https://www.disgenet.org/browser/0/1/0/C1512127
